Organism: Bos taurus
Source: Gene Ontology annotations
Aspect: biological process
Evidence codes: IEA electronic annotation

Genes annotated directly (1):
- ASPN (asporin): involved in, IEA

GO term: negative regulation of tooth mineralization
Any process that stops, prevents, or reduces the frequency, rate or extent of tooth mineralization, the deposition of calcium salts in tooth structures.
Identifier: GO:0070171
Parent terms: is a negative regulation of biomineral tissue development; is a regulation of tooth mineralization
Regulates: negatively regulates tooth mineralization
